autosomal recessive intellectual developmental disorder 18
Caenorhabditis elegans, Alliance of Genome Resources disease annotations

An autosomal recessive intellectual developmental disorder that is characterized by impaired intellectual development with or without epilepsy and that has material basis in homozygous or compound heterozygous mutation in the MED23 gene on chromosome 6q23.

Identifier: DOID:0081190
Synonyms: Intellectual developmental disorder, autosomal recessive 18, with or without epilepsy; INTELLECTUAL DISABILITY, AUTOSOMAL RECESSIVE 18; MED23-RELATED CONDITION; Mental Retardation, Autosomal Recessive 18; MRT18
Parent terms: is a autosomal recessive intellectual developmental disorder
Evidence codes: IEA electronic annotation

Associated genes (1):
- sur-2 (Mediator of RNA polymerase II transcription subunit 23): implicated via orthology, IEA based on MED23 (Hsa)
